CDT1
Homo sapiens, miEAA, NPInter mature

microRNAs (4):
hsa-miR-1225-3p, hsa-miR-186-3p, hsa-miR-363-3p, hsa-miR-4313
